# Cytidine triphosphate

Organism: Homo sapiens
Source: Harmonizome dataset HMDB Metabolites of Enzymes
Set type: metabolite
Association: protein-metabolite associations by manual literature curation
Measurement: association by literature curation

Genes (62):
- CAD (carbamoyl-phosphate synthetase 2, aspartate transcarbamylase, and dihydroorotase)
- CANT1 (calcium activated nucleotidase 1)
- CDS1 (CDP-diacylglycerol synthase 1)
- CDS2 (CDP-diacylglycerol synthase 2)
- CMAS (cytidine monophosphate N-acetylneuraminic acid synthetase)
- CTPS1 (CTP synthase 1)
- CTPS2 (CTP synthase 2)
- DOLK (dolichol kinase)
- ENTPD1 (ectonucleoside triphosphate diphosphohydrolase 1)
- ENTPD3 (ectonucleoside triphosphate diphosphohydrolase 3)
- ENTPD8 (ectonucleoside triphosphate diphosphohydrolase 8)
- ITPA (inosine triphosphatase)
- NME1 (NME/NM23 nucleoside diphosphate kinase 1)
- NME2 (NME/NM23 nucleoside diphosphate kinase 2)
- NME2P1 (NME2 pseudogene 1)
- NME3 (NME/NM23 nucleoside diphosphate kinase 3)
- NME4 (NME/NM23 nucleoside diphosphate kinase 4)
- NME5 (NME/NM23 family member 5)
- NME6 (NME/NM23 nucleoside diphosphate kinase 6)
- NME7 (NME/NM23 family member 7)
- PCYT1A (phosphate cytidylyltransferase 1A, choline)
- PCYT1B (phosphate cytidylyltransferase 1B, choline)
- PCYT2 (phosphate cytidylyltransferase 2, ethanolamine)
- PFKL (phosphofructokinase, liver type)
- PFKM (phosphofructokinase, muscle)
- PFKP (phosphofructokinase, platelet)
- PKLR (pyruvate kinase L/R)
- PKM (pyruvate kinase M1/2)
- POLR1A (RNA polymerase I subunit A)
- POLR1B (RNA polymerase I subunit B)
- POLR1C (RNA polymerase I and III subunit C)
- POLR1D (RNA polymerase I and III subunit D)
- POLR1E (RNA polymerase I subunit E)
- POLR1F (RNA polymerase I subunit F)
- POLR1H (RNA polymerase I subunit H)
- POLR2A (RNA polymerase II subunit A)
- POLR2B (RNA polymerase II subunit B)
- POLR2C (RNA polymerase II subunit C)
- POLR2D (RNA polymerase II subunit D)
- POLR2E (RNA polymerase II, I and III subunit E)
- POLR2F (RNA polymerase II, I and III subunit F)
- POLR2G (RNA polymerase II subunit G)
- POLR2H (RNA polymerase II, I and III subunit H)
- POLR2I (RNA polymerase II subunit I)
- POLR2J (RNA polymerase II subunit J)
- POLR2J2 (RNA polymerase II subunit J2)
- POLR2K (RNA polymerase II, I and III subunit K)
- POLR2L (RNA polymerase II, I and III subunit L)
- POLR3A (RNA polymerase III subunit A)
- POLR3B (RNA polymerase III subunit B)
- POLR3C (RNA polymerase III subunit C)
- POLR3D (RNA polymerase III subunit D)
- POLR3E (RNA polymerase III subunit E)
- POLR3F (RNA polymerase III subunit F)
- POLR3G (RNA polymerase III subunit G)
- POLR3GL (RNA polymerase III subunit GL)
- POLR3H (RNA polymerase III subunit H)
- POLR3K (RNA polymerase III subunit K)
- POLRMT (RNA polymerase mitochondrial)
- PPCS (phosphopantothenoylcysteine synthetase)
- TRNT1 (tRNA nucleotidyl transferase 1)
- UCK2 (uridine-cytidine kinase 2)

Link: http://www.hmdb.ca/metabolites/HMDB00082
